GO term: carbohydrate derivative metabolic process
Species: Schizosaccharomyces pombe
Database: Gene Ontology annotations
Description: The chemical reactions and pathways involving carbohydrate derivative.
Identifier: GO:1901135
Synonyms: carbohydrate derivative metabolism
Parent terms: is a metabolic process
Child terms with annotated genes: fructose 6-phosphate metabolic process (1); fructose 2,6-bisphosphate metabolic process (4); aminoglycan metabolic process (2); amino sugar metabolic process (6); pentose-phosphate shunt, oxidative branch (6); glycoprotein metabolic process (63); nucleoside metabolic process (28); nucleotide-sugar metabolic process (16); 2'-deoxyribonucleotide metabolic process (8); glyceraldehyde-3-phosphate metabolic process (6); ribose phosphate metabolic process (77); fructose 1,6-bisphosphate metabolic process (1); beta-D-galactose catabolic process via UDP-galactose, Leloir pathway (4); glucose 6-phosphate metabolic process (14); alditol phosphate metabolic process (3); carbohydrate derivative catabolic process (29); carbohydrate derivative biosynthetic process (182); liposaccharide metabolic process (41)
Aspect: biological process
Evidence codes: IEA electronic annotation

Genes annotated directly: involved in, IEA (4):
hxk1, gfa1, cdd1, pgi1

Further genes annotated to more specific terms (239):
tpi1, ted1, SPOM_SPAPB17E12.14C, pga1, alg10, rki1, cwh43, pgm1, dfg10, mpg2, tmp1, anp1, gpt2, gup1, SPOM_SPBC8D2.18C, alg13, gua1, otg2, SPOM_SPAC1805.16C, hxk2, pfk1, cts1, gwt1, uge1, gcd1,
fba1, SPOM_SPAC11E3.10, omh2, SPOM_SPAC3C7.13C, hpt1, eos1, gpi2, eno101, gpi13, gal7, gpi1, dut1, ade7, atp20, atp7, suc22, ost5, ade5, uap1, alg1, ade2, zwf1, alg9, pud1, cgs2,
atp3, SPOM_SPAC1B3.01C, SPOM_SPAC1296.01C, prs5, gpd3, SPOM_SPAC144.17C, mpg1, ndk1, pgl1, gna1, idn1, pvg3, mns1, gpd2, omh1, gmh3, aur1, SPOM_SPAC17G6.03, nad1, gpi14, atp14, adk1, atp16, fpb26, mri1,
atp17, ost1, SPOM_SPCC285.05, gpi17, gmh6, mnl1, gua2, mug84, SPOM_SPAC222.13C, vma2, gda1, SPOM_SPCC1020.07, alg8, arv1, gls2, atp19, trm12, tgd1, gpi8, apt1, scs7, tkt1, urh1, SPOM_SPCC1450.15, gpi15,
SPOM_SPBC1861.05, tal1, ogm4, swp1, rbk1, SPOM_SPCC1620.06C, gal10, cdc22, urg2, omh3, rpe1, alg2, alg6, tdh1, mnn9, inh1, gpd1, dpm2, pbn1, gpi7, rer2, fyu1, atp1, cyr1, stt3,
utr4, ost3, imt3, gpi18, imt2, qng1, ppm2, ost2, ura3, mpi1, gut2, smp3, mde1, rft1, omh5, och1, ade8, adi1, gpm1, ost4, fmn1, atp6, gpt1, sec59, gpi12,
pdf1, hal3, pgm2, yfh7, atp18, pga3, SPOM_SPAC13C5.05C, kei1, atp9, ynd1, ade6, SPOM_SPAC1039.02, nus1, gnd1, dcd1, ura6, otg1, omh6, isn1, its8, alg12, dpm1, SPOM_SPAC9.06C, ade1, atp2,
gmh5, spd1, wbp1, eno102, ado1, gmh1, gls1, pvg2, mta1, otg3, gab1, gbs1, ade3, ugp1, ura2, ham1, omh4, sur2, ura5, gal1, ade10, ura4, ogm1, urh2, atp5,
ade4, ogm2, gaa1, tyw3, gpi3, pyk1, pmm1, vma1, ura1, gpi16, pgk1, SPOM_SPAC4A8.14, gmh4, ysa1, alg5, SPOM_SPAC630.12, nrk1, dpm3, gmh2, urk1, atp15, uck2, atp4, ada1, SPOM_SPCC965.14C,
SPOM_SPAC227.19C, aps1, SPOM_SPBC800.11, alg11, chs1, guk1, tim11, atp8, alg14, imt1, tyw1, gma12, gpi10, alg3
